Drug targets in DrugBank (Homo sapiens), drug, status and target genes

Phenylphosphate (experimental): SRC
RU78191 (experimental): SRC
RU78262 (experimental): SRC
RU78299 (experimental): SRC
RU78300 (experimental): SRC
RU78783 (experimental): SRC
RU79072 (experimental): SRC
RU79073 (experimental): SRC
RU79256 (experimental): SRC
RU82197 (experimental): SRC
RU82209 (experimental): SRC
RU83876 (experimental): SRC
RU84687 (experimental): SRC
RU85053 (experimental): SRC
RU85493 (experimental): SRC
RU90395 (experimental): SRC
Saracatinib (status not stated): SRC, ABL1
Tirbanibulin (approved): SRC, TUBB
XL228 (status not stated): SRC, IGF1R, ABL1, ABL2
[4-({4-[(5-cyclopropyl-1H-pyrazol-3-yl)amino]quinazolin-2-yl}amino)phenyl]acetonitrile (experimental): SRC
Dutasteride (approved): SRD5A2, SRD5A1, SRD5A3
Finasteride (approved): SRD5A2, SRD5A1, SRD5A3, AKR1D1
Omega-3-acid ethyl esters (approved): SREBF1
Edotreotide gallium Ga-68 (approved): SSTR1, SSTR2, SSTR3, SSTR5
Lutetium Lu 177 dotatate (approved): SSTR1, SSTR2, SSTR3, SSTR4, SSTR5
Pasireotide (approved): SSTR1, SSTR2, SSTR3, SSTR5
Copper oxodotreotide Cu-64 (approved): SSTR2
Dotatate gallium Ga-68 (approved): SSTR2
Lanreotide (approved): SSTR2, SSTR5
Octreotide (approved): SSTR2
Paltusotine (status not stated): SSTR2
Camostat (experimental): ST14, TMPRSS2, PRSS1, CCK
99mTc-14 F7 Mab (status not stated): ST3GAL5
Diosmetin (experimental): STAT3, CYP1B1
MOL-4239 (status not stated): STAT3
Napabucasin (status not stated): STAT3
OPB-111077 (status not stated): STAT3
TTI-101 (status not stated): STAT3
WP-1066 (status not stated): STAT3
ADU-S100 (status not stated): STING1
